bilateral renal aplasia
Mus musculus, Rat Genome Database disease ontology annotations

A renal agenesis that is characterized by the absence of both kidneys at birth.

Identifier: DOID:0080200
Parent terms: is a renal agenesis
Evidence codes: IAGP association of genotype and phenotype

Genes annotated directly (1):
- Npnt (nephronectin): IAGP from MouseDO
